Organism: Homo sapiens
Source: Harmonizome dataset GAD Gene-Disease Associations
Set type: disease
Association: gene-disease associations curated from genetic association studies
Measurement: genetic association by data aggregation from genome-wide association and other genetic association studies

Genes (12):
GSTM1, GH1, BAK1, GSTT1, TERT, CYP3A4, UCK2, IGFBP3, DMRT1, KITLG, GSTP1, IGF1

Gene set: testicular neoplasms
